Organism: Homo sapiens
Source: GenCC gene-disease validity submissions

Genes (2):
- LDLR (low density lipoprotein receptor): definitive (semidominant, ClinGen) PMID:189940 PMID:1301940; strong (autosomal dominant, Genomics England PanelApp); strong (autosomal dominant, Labcorp Genetics (formerly Invitae)) PMID:174884 PMID:20809525; definitive (autosomal dominant, Laboratory for Molecular Medicine); 1 more
- APOA2 (apolipoprotein A2): limited (autosomal recessive, PanelApp Australia) PMID:2107739 PMID:12522687

Shown not to apply (1):
- EPHX2 (epoxide hydrolase 2): no known disease relationship (autosomal dominant, Labcorp Genetics (formerly Invitae)) PMID:25363768 PMID:29629376

Disease: hypercholesterolemia, familial, 1
Identifier: MONDO:0007750
